Organism: Homo sapiens
Source: ChEA3 tissue library, circulatory
Content: genes co-expressed with the factor in samples of this tissue

Co-expressed genes (300):
CD83, RP11-251G23.2, AC109638.1, KRTAP3-2, CAMTA1, MTCO2P2, NFKBIA, ARC, FTLP5, FTLP2, SPP1, RP11-368J21.3, HSPE1P3, CLLU1-AS1, GADD45B, NACA3P, APOC1, HIGD1B, ZNHIT1P1, HEY1, RP11-294J22.5, UNCX, IGFLR1, RPS7P3, LY86,
RP11-361A23.2, TRAV6, RP11-686D22.10, CA2, HMGB1P21, FCER1G, CD300LF, HSPE1P4, TXNP3, SNX10, HLA-DRB7, CAGE1, KLF10, TM4SF19-DYNLT2B, CTD-3148I10.9, FOLR2, TMEM26, CCL3L3, DNAJB1, TRBV20-1, FTLP3, TIMM8BP2, BCL2A1, HCAR3, HSPE1P1,
CCL3L1, DNAJC19P9, CD80, CHCHD2P4, NRBF2P3, MRPS36P1, C1orf54, CD300LB, RP11-758G22.1, SPHAR, SLC4A10, CCNHP1, FOS, FAM170B, MTCYBP4, HSPA6, IBSP, CCL18, TYROBP, FAM177A1P1, DPYS, RP11-12A2.1, FTL, CCL3, RP11-692N5.2,
MOGAT1, RPL7P51, HES5, CTBP2P1, NCF4, FTLP8, RP4-591B8.2, RP4-758J24.4, MMP9, MMP12, RPL23AP93, RPS2P1, TRDC, MAP3K8, AURKC, DLX5, MAP1LC3B2, TRAV4, ATP5PF, NR4A2, RP11-471J7.1, SEC63P1, RP11-456P18.2, RP11-361M10.4, IGSF6,
RP11-74C1.2, CALHM6, MTND1P5, CTD-2207L17.1, OSM, RP11-366I13.3, CXCL2, CH17-8C20.5, PLA2G7, ELOCP21, AMD1P2, CHIT1, GMFG, RP11-32B5.1, RBMX2P3, G0S2, RP11-561B11.1, DLGAP2, RPRM, RP11-422P24.9, RP11-767C6.1, CTD-2552B11.3, RPLP1P11, POLR3GP2, CTD-2396E7.7,
RP3-365I19.2, SEC63P2, NCR3, RP1-96H9.5, AC103563.2, RP11-91J3.1, MTND6P11, CCRL2, ELL2P2, IL20, HMGB1P3, RPL7P53, NDUFAF4P1, RP11-804M7.2, IGHV1OR15-1, RP11-294C11.4, IZUMO3, RP11-134L4.2, VMO1, AK6, GCNA, AC008984.6, TRAJ34, RP4-810F7.1, PLEKHA3P1,
LL22NC03-24A12.9, RP11-119J18.1, RP1-90J20.10, RP3-369A17.6, OR6C75, B3GNTL1P1, AL139333.1, OR13D1, LLPAC-136A2.1, PSMC1P5, CCL20, RP11-23B5.2, AC009502.1, RP11-293F5.8, AMD1P3, UPK3A, XCL2, CTB-161J7.1, NHLH2, PRELID2P1, TOMM20P2, EAF2, RP11-794C22.2, RP11-496I2.4, GNLY,
EIF4A3P1, RP11-290L1.7, RP11-479A21.1, RP11-506B6.5, RP11-696F10.1, TUBBP11, USP9YP34, NF1P2, OR7E10P, TRGC2, IGLV2-28, CCL4, RP11-115N12.1, CCDC152, AC008850.3, POM121L3P, LGALS13, SLAMF7, IGHVII-30-43, HSPA1A, UTS2, USF1P1, RAET1M, GCHFR, APOE,
KCNE2, CTC-554D6.1, ICAM4, NDUFC2-KCTD14, DLEU7, CNMD, XXBAC-BPG34I8.3, MTND1P23, RPS23P8, UBE2V1P8, WI2-2334D6.1, BOLA3P3, IGHVII-74-1, RNASE3, TRIM80P, ZNF177, CSTB, SLC27A2, C1QA, AC006978.6, CXCL3, HHLA2, MYRFL, DDX43, RP6-43L17.1,
FTLP1, CEP19, SPAG6, RP3-486I3.4, ZFAND2A, NDUFA5P5, ATP5MGP5, RP11-221H10.1, RP11-30B1.1, LY96, ANKRD20A17P, ID2, TXN, HLA-DMA, TREM2, CHURC1-FNTB, MS4A4A, RP11-139K1.2, SIGLEC5, KLRB1, THEMIS, FXYD4, AIF1, RP11-40C6.2, RP11-807C20.2,
HMGB3P7, VAMP8, INSM1, RP4-765C7.2, PYDC1, LRRC69, ZSWIM2, TRBC1, RP11-38C17.1, FTLP15, HCAR2, RP11-848D3.4, OR7E158P, RSRC2, TRAPPC2P2, RP11-817O13.1, KMO, OR7E41P, HLA-DRB3, CRYBB1, ZFP91-CNTF, ARMCX7P, EFHC2, CTD-3051L14.14, CDH16,
FTLP17, LSM3P5, CCR5, UBE3AP2, RPS27P27, RPL5P34, TMIGD3, RP11-452N17.1, UBBP4, SRP14, RGS17P1, RP11-134E15.2, DNAI7, ATP2B2, RP11-136H13.2, ACSM5, SDS, CTSS, PRR13P7, EIF4A3, PDE6G, FTLP19, KIR3DL2, TRGC1, RWDD4P2

Transcription factor: HES1 (hes family bHLH transcription factor 1)
